# ASG1 (Asg1p)

Organism: Saccharomyces cerevisiae
Source: TFLink, small-scale evidence

Targets (1):
- FLO11 (Flo11p): northern blot [Yeastract]; PMID 25009170, 24170807
